# positive regulation of filamentous growth of a population of unicellular organisms

Organism: Candida albicans SC5314
Source: Gene Ontology annotations
Aspect: biological process
Evidence codes: IGI genetic interaction; IMP mutant phenotype

Any process that activates or increases the frequency, rate or extent of filamentous growth of a population of unicellular organisms.

Genes annotated directly (25):
- MSB2 (Msb2p): acts upstream of or within, IMP PMID:19542310
- CYR1 (adenylate cyclase): acts upstream of or within, IMP PMID:11694594
- SNF2 (SWI/SNF catalytic subunit): acts upstream of or within, IMP PMID:16647065
- DEF1 (Def1p): acts upstream of or within, IMP PMID:21512583
- RHA1: acts upstream of or within, IMP PMID:34849863
- PDE1 (3',5'-cyclic-nucleotide phosphodiesterase PDE1): acts upstream of or within, IMP PMID:20558315
- RIM8 (Rim8p): acts upstream of or within, IMP PMID:11810234; IMP PMID:10629054
- UME6 (Zn(II)2Cys6 transcription factor UME6): acts upstream of or within, IMP PMID:22276126; IMP PMID:19116272; IMP PMID:19054126
- OFI1 (Ofi1p): acts upstream of or within, IMP PMID:25757952
- EFG1 (KilA-N domain-containing central transcriptional regulator EFG1): acts upstream of or within, IMP PMID:11533231; IMP PMID:9155024
- INO80: acts upstream of or within, IMP PMID:35713098
- RIM101 (alkaline-responsive transcriptional regulator): acts upstream of or within, IMP PMID:10629054
- HGC1 (cyclin): acts upstream of or within, IMP PMID:15071502
- CPH2 (Cph2p): acts upstream of or within, IMP PMID:11533231
- CPH1 (homeodomain family transcription factor): acts upstream of or within, IMP PMID:22276126; IMP PMID:11533231
- CRK1 (cyclin-dependent serine/threonine protein kinase): acts upstream of or within, IMP PMID:11073971
- TEC1 (transcription factor TEC1): acts upstream of or within, IMP PMID:22276126; IMP PMID:11533231
- SWI1 (Swi1p): acts upstream of or within, IMP PMID:16647065
- BRG1 (GATA-type transcription factor BRG1): acts upstream of or within, IMP PMID:22276126
- RIM20 (Rim20p): acts upstream of or within, IMP PMID:10629054
- HMS1 (Hms1p): acts upstream of or within, IMP PMID:22365851
- CEK1 (mitogen-activated serine/threonine-protein kinase): acts upstream of or within, IGI with CGD:CAL0005436, CGD:CAL0001810 PMID:9596738
- SSU81 (osmosensor): acts upstream of or within, IMP PMID:19542310
- RAS1 (Ras family GTPase): acts upstream of or within, IMP PMID:10515923
- ASH1 (DNA-binding transcription repressor): acts upstream of or within, IMP PMID:12436263

Further genes annotated to more specific terms (72):
GLE1, ISW2, SRV2, ZCF31, MCM1, HST7, CAALFM_C205640WA, CDC24, GPR1, SNF5, MSS11, CLA4, HMO1, LYS14, MKC1, HDA1, SKN7, SEF1, NGS1, FGR15, SRR1, STP1, SSK1, CCN1, SPT6,
GPA2, MDS3, NDT80, ACE2, ZCF29, ZCF3, CDC42, CRZ1, ECM22, TPK2, ZCF30, SIT4, CBK1, CHK1, NIK1, ROB1, TSA1, GRF10, TEA1, CAALFM_C105980WA, ZCF5, CTA4, GST2, STP2, MAC1,
FLO8, ZCF10, CDC5, WOR1, SCH9, SFL2, BMH1, ZCF27, HAP5, BCR1, CST20, SLN1, AFT2, CSH3, MOB2, GCN2, VPS11, ZCF7, TAC1, GCN4, RAD53, AHR1

Identifier: GO:1900430
Synonyms: up regulation of filamentous growth of a population of unicellular organisms; up-regulation of filamentous growth of a population of unicellular organisms; upregulation of filamentous growth of a population of unicellular organisms
Parent terms: is a positive regulation of filamentous growth; is a regulation of filamentous growth of a population of unicellular organisms
Regulates: positively regulates filamentous growth of a population of unicellular organisms
Child terms with annotated genes: positive regulation of growth of unicellular organism as a thread of attached cells (22); positive regulation of filamentous growth of a population of unicellular organisms in response to heat (6); positive regulation of filamentous growth of a population of unicellular organisms in response to starvation (26); positive regulation of filamentous growth of a population of unicellular organisms in response to chemical stimulus (16); positive regulation of filamentous growth of a population of unicellular organisms in response to biotic stimulus (56); positive regulation of filamentous growth of a population of unicellular organisms in response to pH (22)
